# arthrogryposis, distal, type 1A

Organism: Homo sapiens
Source: GenCC gene-disease validity submissions

Genes (1):
- TPM2 (tropomyosin 2): strong (autosomal dominant, Labcorp Genetics (formerly Invitae)) PMID:17194691 PMID:23401156; strong (autosomal dominant, PanelApp Australia) PMID:24692096 PMID:27726070; strong (autosomal dominant, G2P) PMID:12592607

Identifier: MONDO:0007157
